# Paraventricular hypothalamic nucleus, magnocellular division, posterior magnocellular part, lateral zone

Organism: Mus musculus (genes given as human orthologs)
Source: Harmonizome dataset Allen Brain Atlas Adult Mouse Brain Tissue Gene Expression Profiles
Set type: tissue
Association: gene-tissue associations by differential expression of gene across tissues
Measurement: gene expression by in situ hybridization

High expression (910):
SEMA6C, OXT, RPS2, UCN3, DNAJB9, ADAM21, SCAP, GNS, SLC37A1, AFP, NEU2, ZIC4, ERN1, BANK1, OTP, CCNC, IPO9, CNN2, CD93, HM13, CFAP45, BTNL2, PYROXD2, ART5, ESR2,
PRELID1, TMED3, GLB1, SLC13A5, MAMSTR, RGS5, ACSM5, AASDHPPT, DHRS9, GLG1, SLC30A10, PRPF4, MAK, CLCN5, BRF2, GPR50, RPN1, PTGER1, ATG5, GPAT3, GPR101, YY1, CANX, MICOS13, ORMDL1,
ZNF407, MAD1L1, IL4R, GFI1, POLR1D, SIM1, SRPK3, PSPN, SPEF2, LIMK1, TENT5A, CLDN5, LY96, ERP29, CHAC1, NKAPD1, ARHGAP27, MARCHF7, TRA2B, KDELR2, CCT5, MOV10, NKTR, DYNLRB1, BTLA,
ULK3, SETDB1, TBCK, AATF, SIGLECL1, APOA5, ADSS2, SARAF, KRT8, PCDHA11, PUSL1, FIGN, RCN2, ZBTB26, ALG6, DNAH9, GOT1L1, EPHB3, CREB1, EFCAB9, COMMD8, TLL2, DICER1, SNTB2, LRRC15,
KIAA1328, RPL35, CUTC, ANGPT1, DIS3, THAP4, CYYR1, HUWE1, ATG2B, TM7SF3, NMUR2, NPHP3, MZF1, RDH14, PTPRH, TGIF2LX, ZSWIM2, CSPP1, RSBN1L, FSCN2, SLC7A1, KLHL36, LAMA4, SENP7, CDH16,
DNAH1, MAGEH1, DEFB116, GALNS, TMEM175, CTXN2, CDH1, PUS7, CAPRIN2, NTPCR, TLL1, LTO1, HMMR, LAPTM5, CLEC1B, IL27RA, DHX40, IGSF23, STX3, YBX2, ECT2, ZCCHC18, LGALS12, ALDOB, CCDC82,
TAF4B, PSMB11, RPL23, GRTP1, ALX3, SPCS2, XBP1, MBD6, ACAP1, AMHR2, DAPL1, TMX4, CSF1, AVP, ZNF519, RABIF, ARL4A, CR2, AIDA, SLC35B1, SOX17, CPA4, YOD1, SNX14, ALOX12,
SPRYD7, PDCL3, KCNK16, FUCA2, TMX1, SETD5, SLC41A1, PCSK1, CYP2J2, HNF4G, SLC29A3, OIT3, LSM12, CBLN4, AOAH, SLC26A1, ATOH1, FER1L5, ERCC3, TARBP2, SRSF3, EXOC3, PDIA3, C14orf39, IFNLR1,
FRAT1, HSPA5, RRM1, PDXK, ZNF25, TMEM52, IL36R, SLC49A4, CLIP2, COX19, ATE1, DYNLT4, BSCL2, F8, RSPH3, WTIP, CYP21A2, TNFRSF8, GPLD1, GOLT1A, RPL4, POT1, ECE2, SUFU, GPX3,
ANKRD1, OR8H1, MAGOHB, FAM20B, ATP13A5, MAN2C1, PNMA5, PPAN, FBXL2, MTERF3, HYOU1, CERS5, FOXD4, RBM14, NAPEPLD, PRPF38A, CRTC3, KCNA5, PABPN1, PSEN1, HSP90B1, NLRC4, MANSC4, EXOSC6, SEC61B,
DOP1A, ARG2, TEX44, ACADSB, GALNT5, ICAM1, GART, PGRMC1, ZNF280D, NADK2, EED, RPL19, FADS2, QPCTL, CASD1, SERINC4, CSF3R, A1BG, ATXN7L3B, SEC61G, MAPK15, EZH1, AMY2B, DDX55, THSD7B,
ARHGAP4, SGMS1, SPECC1L, TBC1D8B, TRO, CFAP54, NEURL3, PSMB4, FAM50A, MOSPD2, C1orf54, REST, RPL10, TRMU, PPP1R14C, MRGPRE, MARCHF1, CFAP43, CLVS1, TSPAN32, PDE6H, ATAD5, CRH, OPRM1, ACVRL1,
RER1, ADHFE1, ANKRD2, PACC1, ARVCF, RPL31, MAP2K3, CUBN, KDM5A, TCEA3, ERG, GRAP, HNRNPH3, TSR2, GPR146, PAPSS1, TRAPPC14, FASTKD1, ARSK, CASP6, ZDBF2, POPDC3, PDGFRA, COG3, KIAA0040,
ZC3H14, ACIN1, CEP112, ARMCX1, GTF2H3, N4BP2, TPO, BNC1, CEBPA, PLPP7, BIRC3, PTBP2, AHCY, SAR1A, P2RY14, CEP170, WSB1, AGBL2, FLT3LG, FAM120C, CD300LB, DEDD, PLAC8L1, TMEM176B, CCDC180,
SLC17A9, STARD3NL, FGFRL1, NOTCH4, POLR1H, FIGLA, MLST8, AGPAT1, PPWD1, TGDS, ACADVL, PTPN11, GNA12, NENF, UGT2B7, USHBP1, SNAPC1, PEX12, GALR1, SLC6A19, ASAH1, PROM1, SLC13A1, SOD1, LEFTY2,
ZNF35, XIRP2, IQCB1, SAP18, GABRG1, ALDH3A1, CASP4, CLPSL2, AGBL3, CISH, MFSD1, RPS15A, CLPP, IFNE, ANKRD65, MORF4L1, ITGB1, CBX7, SLC33A2, LOC728763, OTOS, C14orf180, HYPK, SLC25A10, GLYR1,
BCL10, PSME1, IGSF6, KLKB1, CHML, AKR7A2, SURF4, CCL24, CPB2, PGRMC2, CLEC12A, GLP1R, SFR1, GGN, ABCD1, ZMYND15, MAJIN, ABHD8, CNGA4, HTT, QNG1, A3GALT2, PLPPR1, MEMO1, RBBP6,
ATG4A, RXFP2, BIRC2, COX18, MOSMO, HCN3, SPATA24, DARS2, SHC1, METTL25B, DTYMK, BCL3, C16orf95, RIMKLB, GPR139, PNMT, BLTP1, ELF1, RPS12, MDC1, ATP1B4, MAP1S, FKTN, C1D, RRP7A,
PRSS37, ZMYM5, CFAP410, ASPM, GBX1, GLT6D1, TNPO1, USP51, PRMT1, EEF1D, CTDP1, FTSJ3, FGR, TNFAIP3, PSMG1, PLA2R1, LFNG, AP1G2, LTAP1, NUP205, CCSER1, HIGD1B, PSMD3, GJD4, SNX33,
CADM1, EBPL, NAP1L3, ILK, ETNPPL, SZRD1, LRIT2, TPMT, CBLC, GPR17, TBC1D32, GP1BB, PLCD3, MAP3K21, ENTPD1, POC1B, CHD1L, KCTD10, SNORC, TIA1, UBL4B, LRPAP1, SPINK5, EDNRA, C3AR1,
GUF1, CDH24, EID2B, ABRACL, EPM2AIP1, ERICH3, TMPO, TRHR, ICA1L, RNF186, REV3L, CXXC4, TCP1, NCOA5, NONO, DPYS, PARP4, GPX1, CDC14B, RPS11, PYGL, BAHCC1, LMBR1, IFT27, ECI2,
ASB15, N4BP1, WT1, PRIM1, BLOC1S2, MC4R, PPP6C, CLCA4, CSPG4, NTSR2, PANX1, VTI1B, TRIL, TMTC4, CALCR, RDH12, TM2D3, MESD, GRIK1, TMEM164, GNAT1, PSMD14, NPB, RPL30, PDZK1,
MTX2, KLHDC8B, ITIH3, FCRLA, MFSD11, KCNQ1, TCF3, RPL14, PCSK1N, EEF1B2, UFL1, SRSF1, TAF9B, FBXO10, RAB9A, CAPN6, UBE2H, HESX1, RBM19, PCDH18, CST5, MUC15, ATP13A4, UCP1, ASCL2,
AS3MT, MMP20, NR0B2, SLC10A1, ZMYM3, CACNG4, IGSF1, ARFGEF3, RXFP3, DMAC2L, PRR23A, FIS1, GRPR, TAS2R16, HCRT, RPL13, HNRNPH1, TUBGCP5, CHAF1B, SLC38A11, BAIAP3, GPR3, ATIC, FXYD6, ZSCAN20,
ASNSD1, MRNIP, ARHGEF40, IBA57, GNG2, ZSCAN21, HOXA3, ADGRG1, MTIF3, MFSD2A, SLC35F4, HAP1, EPCAM, GABRG2, NRSN1, VAX1, CAPS2, RHOF, ZNF362, FAM217B, RAB39B, MYCL, PGAP1, KEAP1, PTH1R,
GTF3C2, CD163, PMCH, UBE2E3, PCDH17, RPS19, ALOX15, GABRG3, PLEKHA3, TRABD, NNAT, ITPK1, CAMSAP1, GNAI2, PRAP1, NPEPPS, TMPRSS15, RAC3, TMED1, FHL1, FGF23, PIGV, USP22, TSLIG2, COL15A1,
HSPA13, CPA3, SLC7A5, TRAM1L1, NAA35, KRABD3, GPRC5C, ANAPC5, MPZL1, SEC24D, AMT, KCNK7, ANKRD24, RFXANK, FBXO4, UQCC2, METTL27, LSM2, ANAPC4, LHFPL2, HTR2B, PTGES3L, SFXN1, ETFA, RAB5C,
PRKACB, DNAI3, HOGA1, ENDOG, MBOAT7, ADAM29, DNAJC10, ZBTB5, IFIT1, NGB, OR7A17, FAM174C, ADPGK, EPHX3, MMP12, SELP, MRPS16, AKAP8, MCM3, SLC39A11, TRIM45, DDX39A, B3GNT1, TXNDC17, SOX11,
ERO1A, BPI, ABAT, KANSL3, CNTNAP3, PLXDC2, ITGA2B, TTC12, PIK3IP1, TLR9, IK, CLEC4M, ITGA10, MYOCD, B9D1, KLF4, TTLL8, FCER2, RPL11, HPRT1, LONP1, NDUFA5, ZFP57, PRC1, CHKA,
MR1, SLC8A3, ALG5, SLF1, SH3BP5L, ZNF692, PRKCH, UBE2D3, RNPC3, ZFP64, ZNF593, TMEM106C, VSIR, SASH3, SLC30A4, SPINT2, DNAH14, BBX, TJAP1, TAFAZZIN, BMP4, CD99L2, CCNO, LMAN1L, AWAT1,
TEX22, FERMT2, CNOT9, MAGEL2, TSLP, ZMYND19, CERS4, ITGA8, HMBS, IL10RB, CORO2A, MARCHF3, CIMAP2, ANKRD13D, RPSA, DNASE1L3, PCDHGA10, GPAA1, SPMAP2L, SLCO6A1, RPS3, ZNF804B, TAS2R41, PCNX3, NALCN,
EMC6, FNDC9, IL13RA2, HORMAD1, RGS2, SENP8, CYTH2, RETREG1, C3orf18, DCAF7, SRP72, GP2, UTP15, TRMT1, SCG2, UNC5C, SNX4, TMEM41A, AMIGO3, BMP10, SENP6, LRRC72, WDR1, CSN2, QTGAL,
SDHA, HOXB4, MRGPRD, TMEM222, CRISP2, EIF3I, OR1S1, RGCC, EPO, TCF25, FGF4, DDX24, SYCE1, COA3, SMTNL2, PITHD1, RNASE2, SOS2, TRPC5, OR3A3, FAM53C, IFT52, TLR2, EPHX2, MAST4,
C5orf34, VAV1, ANKRD27, SART1, ZNF569, SLC25A29, AARSD1, HIKESHI, TMOD3, CHRM5, VPREB3, OSBPL1A, DYNC2H1, C18ORF21, GNL3L, SLX9, ZMYM4, PPT1, FBN2, LPP, ZNF565, TRAF3IP2, EFCAB5, MACROH2A1, PRR16,
PRRT4, PPP2R5D, CHD8, HPF1, TDRD1, GP9, NYNRIN, HACL2, KIRREL2, FCGR2B, DAP, SPMIP9, CACFD1, RPS8, CHRNA2, ASIC3, DLK1, AKNA, VSIG10L, TM4SF20, GPR55, C19orf44, TACR2, DZIP3, LRRC36,
SGSM1, MORN4, ALDH1A3, ZNF267, GABRQ, SSH3, GYS2, COL4A1, DDX50, NUB1, CD200, CALHM5, RPS10, CAPZA3, ZNF423, SOX12, NUDCD1, CPSF7, POU3F4, CYP1A1, SNX8, PCDHA10, SPG7, SRMS, HPN,
TYMS, DDHD1, ARHGEF26, CYC1, ZNF408, AGRN, GKAP1, LGALS8, ADAMTS10, FAM3C

Low expression (675):
SPIC, OSR1, NLRP12, ARL6IP6, ACTL7A, MAMDC2, KLHL41, OAZ3, DRC9, POLR2H, KLHL6, CYP2C8, ARMC3, TAS2R14, NAPRT, RBIS, HMGCL, MLXIP, MARCHF10, BRI3, RBM46, INTS6L, PRXL2C, ZNF22, SERTAD3,
STAB2, CLEC12B, MRO, ACTRT2, CYB5D2, PRKD2, GPR18, GNA13, ERF, ZBTB11, TMEM37, RAB11B, CFAP251, ADAMTSL5, IER5, MKNK2, UBE2B, ENO3, ERICH6B, LRRC56, FKBP7, PTER, CANT1, RNF182, MFSD8,
CLN8, LACTB, FPR2, TMEM60, CFL1, ERI2, CCDC174, TNNI2, XPOT, CCDC93, TAF2, SAXO4, FANCA, LRRK1, SIAH2, ACOT1, HSPB1, TBC1D22A, ATG14, POLR1F, POP1, MTPAP, ITPKA, USB1, ABCA6,
RNF144B, GPR150, FHIP1A, SIGMAR1, REN, JAKMIP2, APOBEC2, SEMA3E, IKZF5, FAM111A, TMEM42, MAGEA10, ATP6V1G3, PXMP4, IGFBP6, GBGT1, CTBS, TTLL6, PDZD8, MMP2, NTNG2, ACTC1, ECM1, PIBF1, CBY2,
MUTYH, A4GNT, GNB5, AUNIP, SLC22A25, LYSET, TIPRL, ZNF613, TMEM253, OLIG2, PLSCR5, B4GALNT3, RABEP2, SLC7A2, SPATA3, MAX, EIF3K, ZNF710, MARK2, ICAM4, PGAP3, EQTN, ZNF316, ZNF469, MZT1,
VNN1, UBIAD1, PLIN3, SNX17, COQ8A, SPATA18, OCSTAMP, AMZ1, CDX4, ZNF526, PDLIM4, CHD9, RIPK1, SLC41A2, RXFP4, PHLDA2, KRT36, UEVLD, TFDP2, RBPJL, SYNDIG1L, C6orf163, PABPC1L, GGT6, FAF1,
ITGB4, SPTY2D1, SPDL1, TBP, PDZK1IP1, HOATZ, UPK1B, ZBTB18, ARHGAP15, EFL1, EPPK1, ZBTB43, ACBD6, FSIP1, ZC3H4, AIRE, CPA2, SMCR8, TASL, PTAFR, RAB23, SLC25A37, KRT76, ANKRD33B, SESN2,
FBXL14, RANBP6, SNAI3, GXYLT2, C16orf86, KLC3, SYAP1, BACC1, F2RL3, RRP1B, DLGAP2, PSENEN, HSD17B1, ST8SIA5, CELA2A, CD2, MRC2, PTCHD4, ARAP3, APOA4, SKI, PLEKHO1, CCR7, SYTL1, PLPP6,
ZFTRAF1, PTPMT1, MIEF1, RAMAC, KCNAB3, EXOC2, TEP1, TBR1, TPX2, NDUFV1, INSC, HYAL2, TIRAP, LRBA, E2F4, ORC1, DOK4, USH1C, C8orf58, GCDH, MAN2A2, UBR7, AOPEP, DHPS, ZNF672,
MAP3K13, RCOR1, STMND1, SEC14L4, TRAF3, FAM219B, MYOC, GML, TBX19, RBPJ, ACTG2, CLIP1, CRISPLD2, B3GNT4, NOL8, P2RY1, RANBP3, ABCD2, DNA2, TEX46, RECQL, HOXD1, UBAP1, LAMTOR3, BAZ1A,
LALBA, ABCC1, ABLIM2, PRR14L, ACTA1, MYO6, TRIM47, DEPDC1, HOXB5, DDX19A, TAAR2, SLC7A6OS, FAM228B, METTL14, VAMP8, TRIAP1, HOXB9, SCFD2, GLRX3, NUDT17, BOP1, FILIP1L, GPR143, ADCY9, SMAD3,
LCP2, GTPBP10, AP5Z1, SOCS4, ORC6, CDC37, SLITRK5, TIMM21, MCM5, THEM6, ANKLE1, AK9, TUSC1, RASA3, STX19, CPD, NPR3, CCNG2, ARFRP1, WDR70, SNF8, AHNAK2, RNF19A, FBXO27, TMEM69,
RNF181, ARHGAP30, TNNI3K, MSH3, SFTPD, EPG5, ZDHHC8, RAB6B, NR6A1, SF3B5, LAMA5, OTUD6B, GARIN5B, TRAF2, EFCAB7, LRRC61, C19orf67, MEIOC, PEX26, F13B, INSM2, STX6, POLR3G, BLNK, SCX,
ASPRV1, B3GNT3, ENTPD7, PABPC1, HS6ST1, THOP1, OR6B1, CFAP91, STAT5A, PSMB10, HNRNPH2, WRAP53, VTI1A, RTF2, EHMT2, CSRNP1, ULK4, C9orf50, DAZAP2, HPD, CRTAM, MANEA, NUMB, EIF5B, CACNA1S,
MYO5B, LOC101928761, POFUT1, CLMB, TOMM70, TDRP, FLT4, ZIK1, SNX7, PLK1, DCP2, RBBP8, IPPK, TMEM97, CPS1, DFFA, PPP4R3B, DUSP28, TOMM34, POU2F3, PRAM1, FCSK, RPA3, ABHD17A, ATP5MF-PTCD1,
EXOC6B, SHB, KIAA1614, ECRG4, GTF2E2, SOFU1, PRM3, ASGR1, NR1I3, SLC4A10, FAABTP, DEF6, NDUFA1, PLA2G4B, PFN3, SLCO5A1, ARHGAP10, TRMO, C1QBP, MUSTN1, CHAD, WDR44, COL8A1, LRRN4, HSPB6,
TGFBR3, ZDHHC3, PDGFB, SP7, CHCHD7, NRG3, SLC37A4, BRAF, URB1, DPM2, PIN4, MRE11, SLC36A3, CALN1, SPRY3, OVOS2P, PORCN, TATDN1, CEP76, TFIP11, CCL13, HSD3B2, RBM28, DPP7, LRIT1,
GDNF, LDLRAP1, NPL, LPAR2, PINX1, MINDY2, CLEC4F, RNMT, CD226, RUNDC1, SLC25A21, MCU, PYCR1, MTHFD1L, FOXRED2, IRF2, GINS3, CFAP298, BRPF1, DLX5, LCN12, NR4A1, SLC25A53, C3orf62, SLC7A14,
IL11RA, BCL2L15, TSGA10, YEATS4, FNBP4, STAC, KDM7A, CDC42BPB, PHF10, SAP30BP, SRPK1, CKM, DIRAS2, NPM2, CCDC157, TTC23, SLC13A4, AADACL4, ZWILCH, WDR73, HSPBAP1, MICAL2, CCDC12, PFKFB1, TMEM170A,
MPP7, ACTR6, TNFSF12, TRMT61A, SUGT1, ANKH, MRPS6, TMEM140, SERPINA10, CFAP70, PRADC1, COQ6, SSC4D, PGAP6, TRIM33, MAB21L3, UBQLN3, UQCRQ, MAN2A1, C9orf43, PRICKLE3, PTPRE, HORMAD2, STAP2, CRYGD,
RBAK, AQP11, CYREN, INSYN1, ASCC1, GFRA4, ACOX2, NFKBID, HNF1B, CCDC14, TCEAL5, KLHL27, TOB2, CSGALNACT1, C12orf56, ZBTB38, HAPLN1, CUL9, PSRC1, BNIP1, C15orf61, LRRC39, GP1BA, NCOA2, TMEM116,
HYKK, RARA, RNF4, MRPL24, PROS1, CACTIN, HFE, FBXO2, RPF1, MCCC1, JARID2, TNFSF4, MRPL11, ADRB2, GPAM, TSFM, TMED7, BOLA3, ENPP2, ARAP2, TMEM177, DBP, KCNA1, PSPH, CCNI,
CYGB, JSRP1, WDR19, THOC7, ARID4B, FGL2, WASF3, ZAR1, TGFBR2, R3HCC1L, NLRP6, SUZ12, RAB19, PHLDB1, RABGEF1, PYROXD1, KCNG4, UTS2R, CD40LG, SFTPA1, MTHFD1, SLC19A3, UNC50, TAS2R38, F9,
KATNIP, RAP1GAP2, SLC30A8, MGST3, NIPBL, COMMD2, WDR18, C1orf159, SKIC3, RRP36, CHIT1, SEPTIN12, KANK4, ACOT4, CABLES2, RASSF3, GAL3ST4, ZNF296, SEPTIN6, CCDC102A, FBXO31, BARX1, TWIST1, ZC3HAV1, GJB1,
LGI2, RCOR2, MRPL33, KCNA3, STX8, MOCOS, UBE2G1, DDX20, CD200R1, KCNA2, PAQR9, CCDC85B, FBXW9, TTC9, PP2D1, RTL4, SCRT1, SELENOT, IL33, EGR2, SMG8, ARC, SACK1F, HAUS7, TMED5,
FFAR3, MYBL2, PIP4K2A, S100A3, SKIC2, BRI3BP, LRRC14B, S100A14, APAF1, KLHL2, ANKRD33, ELL, WARS2, PLEKHO2, RNASE1, GPR183, CLVS2, FUT1, EMILIN3, TMEM230, KCNC3, PTPN22, NFAT5, SLC26A9, KCNK6,
LRRC20, DLGAP4, MON1A, PI16, LTB, RBM26, GAPDHS, KLHL31, MLXIPL, ALG1, ESF1, SCN4B, ZNF420, DPPA5, MRPL41, AP3S1, ZIC2, OTC, LKAAEAR1, INAVA, BCKDHB, UPK2, TMPRSS5, NAPSA, MICU1
